DCP1A (Homo sapiens): relations recorded in MSigDB transcription factor motif sets

DCP1A has its expression controlled by ELK1; GTF2A1; GTF2A2; SP1.